Disease: urocanase deficiency
Species: Homo sapiens
Database: Rat Genome Database disease ontology annotations
Description: A histidine metabolism disease characterized by urocanic aciduria and other variable manifestations including intellectual disability and intermittent ataxia that has material basis in mutation homozygous or compound heterozygous in the UROC1 gene on chromosome 3q21.3.
Identifier: DOID:0112180
Synonyms: encephalopathy due to urocanase deficiency; high urine urocanic acid levels; urocanate hydratase deficiency; urocanic aciduria; UROCD
Parent terms: is a autosomal recessive disease; is a histidine metabolism disease
Evidence codes: EXP inferred from experiment; IAGP association of genotype and phenotype

Genes annotated directly (1):
- UROC1 (urocanate hydratase 1): EXP from CTD PMID:19304569; IAGP from ClinVar; IAGP from OMIM; 3 more
